# ganglioside catabolic process

Organism: Canis lupus familiaris
Source: Gene Ontology annotations
Aspect: biological process
Evidence codes: IBA biological aspect of ancestor; IEA electronic annotation

The chemical reactions and pathways resulting in the breakdown of ganglioside, a ceramide oligosaccharide carrying, in addition to other sugar residues, one or more sialic residues.

Genes annotated directly (2):
- GM2A (ganglioside GM2 activator): involved in, IEA; IBA
- GLB1 (galactosidase beta 1): involved in, IEA

Genes annotated directly: involved in, IBA; IEA (6):
- HEXA (hexosaminidase subunit alpha)
- HEXB (hexosaminidase subunit beta)
- NEU1 (neuraminidase 1)
- NEU2 (neuraminidase 2)
- NEU3 (neuraminidase 3)
- NEU4 (neuraminidase 4)

Identifier: GO:0006689
Synonyms: ganglioside breakdown; ganglioside catabolism; ganglioside degradation
Parent terms: is a ganglioside metabolic process; is a glycosphingolipid catabolic process; is a ceramide catabolic process
